Organism: Caenorhabditis elegans
Source: WormBase anatomy annotations

Genes expressed here (3):
- egl-18 (Putative transcription factor egl-18): WBPaper00004833
- hcp-3 (Histone H3-like centromeric protein hcp-3): uncertain, WBPaper00005281
- elt-6 (Transcription factor elt-6): WBPaper00004833

Structure: ABalppapppap
embryonic cell
Identifier: WBbt:0006254
Parent terms: is a apoptotic cell; is a embryonic cell
